tricho-dento-osseous syndrome
Homo sapiens, GenCC gene-disease validity submissions

Identifier: MONDO:0008592

Genes (1):
- DLX3 (distal-less homeobox 3): moderate (autosomal dominant, Ambry Genetics); strong (autosomal dominant, Labcorp Genetics (formerly Invitae)) PMID:9467018 PMID:9874789; supportive (autosomal dominant, Orphanet) PMID:18492670 PMID:22969805; strong (autosomal dominant, PanelApp Australia) PMID:9467018 PMID:9783705
